# primary ciliary dyskinesia 40

Organism: Homo sapiens
Source: Alliance of Genome Resources disease annotations
Evidence codes: IAGP association of genotype and phenotype

A primary ciliary dyskinesia characterized by a subtle defect in the bend of the distal portion of the cilia, reduced ciliary clearance in-vitro, relatively mild respiratory phenotype and laterality defects in all reported patients that has material basis in homozygous or compound heterozygous mutation in the DNAH9 gene on chromosome 17p12.

Associated genes (1):
- DNAH9 (dynein axonemal heavy chain 9): implicated, IAGP

Identifier: DOID:0111853
Synonyms: CILD40; DNAH9-RELATED CONDITION; DNAH9-RELATED DISORDERS; primary ciliary dyskinesia 40 with or without situs inversus
Parent terms: is a autosomal recessive disease; is a primary ciliary dyskinesia
